Organism: Mus musculus
Source: Mouse Genome Informatics, Mammalian Phenotype annotations of single-gene genotypes

Genes whose perturbation gives this phenotype (6):
- Fgf2 (fibroblast growth factor 2): Fgf2<tm1Doe>/Fgf2<tm1Doe> PMID:11826116; Fgf2<tm1Zllr>/Fgf2<tm1Zllr> PMID:9687490
- Epg5 (ectopic P-granules 5 autophagy tethering factor): Epg5<tm1Ygz>/Epg5<tm1Ygz> PMID:23479740
- Atp6v0a1 (ATPase, H+ transporting, lysosomal V0 subunit A1): Atp6v0a1<em2Hisa>/Atp6v0a1<em2Hisa> PMID:33833240
- Kat6b (K(lysine) acetyltransferase 6B): Kat6b<Gt(pKC199)1Pgr>/Kat6b<Gt(pKC199)1Pgr> PMID:21804188
- Clcn3 (chloride channel, voltage-sensitive 3): Clcn3<tm1Lamb>/Clcn3<tm1Lamb> PMID:12470859
- Foxg1 (forkhead box G1): Foxg1<tm1(cre)Skm>/Foxg1<+> PMID:17640820

Phenotype: decreased cerebral cortex pyramidal cell number
reduced number of the projection neurons in the pyramidal cell layer of the cerebral cortex
Identifier: MP:0009974
Synonyms: decreased cerebral cortex projection neuron cell number; decreased cerebral cortex pyramidal neuron cell number; reduced cerebral cortex projection neuron cell number; reduced cerebral cortex pyramidal neuron cell number
Parent terms: is a decreased neuron number; is a abnormal cerebral cortex pyramidal cell morphology
